Organism: Rattus norvegicus
Source: Rat Genome Database disease ontology annotations
Evidence codes: ISO sequence orthology

Genes annotated directly (2):
- Fxyd2 (FXYD domain-containing ion transport regulator 2): ISO from CTD; ISO from OMIM; ISO PMID:11062458
- Gnb2 (G protein subunit beta 2): ISO from ClinVar PMID:25741868

Disease: renal hypomagnesemia 2
A hypomagnesemia characterized by autosomal dominant inheritance of hypomagnesemia due to renal magnesium loss that has material basis in heterozygous mutation in the FXYD2 gene on chromosome 11q23.
Identifier: DOID:0060885
Synonyms: autosomal dominant primary hypomagnesemia with hypocalciuria; FXYD2-RELATED CONDITION; HOMG2; magnesium loss, isolated renal; magnesium wasting, renal
Parent terms: is a primary hypomagnesemia; is a renal tubular transport disease
